Dystonia 1
Homo sapiens, Enrichr library Rare Diseases AutoRIF Gene Lists

Set type: genes associated with a disease
Resource: https://amp.pharm.mssm.edu/geneshot/

Genes (108):
SLC19A3, ECD, NSF, MAK, NPC2, LGI1, C6, DST, PAH, MSN, COIL, TOR1A, PANK2, PDHA1, SPR, CIZ1, OMD, PTEN, ATP7B, NKX2-1, DBH, CIT, SLC20A2, GNAL, CACNA1A,
CASP3, ABO, CBS, PLA2G6, PRRT2, C3, CLC, C19orf12, ADCY5, PRKN, SRI, SLC6A3, PNKD, COMT, PTS, HTT, MAL, SCT, CLCN1, MVD, SLC2A1, UBC, POLE, HP, HPRT1,
TAF1, MECP2, GAN, NPC1, CCS, NNT, DDC, SUCLA2, NAV1, TLE5, BAD, GCDH, VPS13A, PRKRA, THAP1, VIP, SGCE, FA2H, ATM, C2, LRRK2, TUBB4A, ATP1A3, SCN1A, GCH1,
C5, PALM, ANO3, GFAP, HSPA8, CAD, SNCA, DRD2, RHO, ADM, HPD, TIMM13, PARK7, SCN8A, VIM, TIMM8A, GPI, C7, TOR1B, BDNF, SERAC1, ARC, PDC, CA2, FOS,
TOR1AIP2, SCD, ATP13A2, CYP2D6, ARX, MOK, PGD, PINK1
